# 17533364-Table2

Organism: Homo sapiens
Source: Harmonizome dataset GeneSigDB Published Gene Signatures
Set type: PubMedID
Association: gene-PubMedID associations by PubMedID of publication reporting gene signature
Measurement: association by data aggregation

Genes (40):
ALK CCDC121 CLIP4 CYRIA DDX1 FNDC4 FOSL2 GPN1 GREB1 GRHL1 HPCAL1 IFT172 KCNF1 KLF11 LPIN1 LRATD1 MRPL33 MYCN MYCNOS NBAS NOL10 NTSR2 ODC1 PDIA6 PLB1
PPP1CB RBKS ROCK2 RRM2 SLC4A1AP SLC66A3 SNTG2 SUPT7L TAF1B TPO TRIB2 TRMT61B WDR43 YPEL5 ZNF512

Study: PMID:17533364
Link: http://genesigdb.org/genesigdb/signaturedetail.jsp?signatureId=17533364-Table2
